Gene list: G292CLONEA141B1
Species: Homo sapiens
Database: Harmonizome dataset DepMap CRISPR Gene Dependency
Description: Osteosarcoma cell line (Cancer Dependency Map)
Link: https://depmap.org/portal/cell_line/ACH-000082
Set type: cell line
Association: gene-cell line associations by sensitivity of cell line to gene knockdown
Measurement: relative cell proliferation

Genes (446):
FBXW10B, AAR2, HS3ST1, SMARCAL1, LRRIQ1, PLCG1, OR5D16, EFNB3, HTR2A, KCNAB1, FOXC2, CDRT15, NFIX, ZNF354B, OR5D14, PRAMEF2, CACFD1, HERC4, SEMA5A, PDPN, GID8, C1orf115, LDHAL6B, TMEM268, OR5K1,
SDC3, CACNG5, XPO7, WFDC2, ELFN1, PTGS1, OR52B6, MOGAT1, FAM193A, HDAC2, KICS2, PPIL3, IFT25, TRPS1, TWIST1, GPC4, TAGLN, MATN4, SLC8A1, MAVS, AKNA, KPRP, RTL3, A3GALT2, IL6ST,
LPAR1, MACF1, ARPC5L, EBF3, ESCO1, AP5Z1, GPALPP1, OR5M3, FAM20A, SIGIRR, OR5D18, TSSK2, SENP2, TRPV1, PLBD1, KRT2, SPAG1, LRRC70, DNAJC27, RANBP9, EVI5, PRRX1, KCNRG, TEX26, CCK,
GOLT1A, SGTB, PRKCE, EXT2, CRISP3, HPS4, TMC3, TMEM106B, ZC2HC1B, RMDN2, PSD3, JMJD4, ZNF517, ALOX5AP, EXOC6B, UBXN6, FN3KRP, S100A3, UGT8, ZNF827, OR5M11, TP53INP1, SIRT6, KAT6B, ACSBG1,
DNAH12, MEA1, PMCH, NEBL, ZNF771, SLC5A7, SMAD1, MMP3, RNF5, ELK3, DRG2, OR10A3, GP2, OR7E24, FGFR1, CAPN2, PRR4, TRIP4, CDRT15L2, EXTL3, RPS6KA3, STX17, LYZL4, SUB1, NEURL2,
ETAA1, ACOT6, TIGD2, GPR62, PRSS27, RNF133, ZNF112, TNFSF13, TMC8, HOATZ, ZNF558, STOML3, PRKG1, OR5W2, NFIL3, OR52J3, GNAI3, F2RL1, LCE2D, HSD17B13, MAGEB2, CH25H, E2F8, TBC1D28, ZNF385B,
TMEM213, VPS33B, FLACC1, IGSF3, ITGA5, PLTP, CCDC60, RNF25, RIC8A, CMPK2, OR5L2, DNAH3, SLPI, SECISBP2, ULK4, SRSF4, SOWAHA, PTCHD4, NT5C1A, CCL11, SGO2, MXI1, FASTK, PSG1, GOSR1,
CDC42BPA, NCDN, GPR19, ATG16L1, OR13C2, LUZP4, OR10R2, ELOA, MYLK3, FOLH1, KRT40, KNCN, HDIP1, CCPG1, AGO4, GPT2, PTPRZ1, HCRTR1, ZNF799, ARFGEF2, OR1N2, GNS, MTARC2, MAGED2, FSD1,
TLX1, SLC25A48, USP17L13, CACNG7, FRS2, KCNMA1, C1QC, NKX3-1, NANOS2, POLB, ABRAXAS2, OR4C15, COL17A1, TARM1, MARCHF9, GJB5, H3C3, RMND5A, FSBP, BIRC3, LRRC34, OR5J2, MATN1, PIGK, ARHGEF4,
SEL1L, MS4A13, PREX1, HILPDA, HPDL, EXOC3L2, ZBTB22, JUN, VWC2L, DCHS2, TLR5, SLC35B2, SLC12A1, FAM13C, IGFBP2, IFT46, FBXO21, GLCE, PAQR8, PLA2G3, SLC5A2, KIAA1586, GDF10, LTBP2, C1orf94,
ABI2, FMNL2, ANKRD9, FCER2, AKR1C2, HSPB6, OLIG2, CDC25B, HEMK1, UBALD1, CACNG8, CCDC88C, ENPP5, RPS6KB1, EGLN1, CDH17, CMTM4, SPDYA, FOXK1, TTC16, TNFSF15, GSTK1, MATR3, PRDM8, CPSF7,
ARFGAP1, MYO18B, LIPC, STAT3, ANXA7, C1orf52, ZRANB3, FIRRM, BMP1, ARL6IP1, DCTN1, DNAH2, ZNF32, GID4, GNRH1, AKAP9, BST2, CBFB, ITM2A, SEMG2, DNASE1L3, HOOK3, ASCC2, CHRM4, DYNC2I2,
KNSTRN, HINT1, TNIK, ARHGAP44, H2BC7, LILRA5, VWA7, IFI6, FKBP2, MFSD6, CLIP4, FGFBP1, PMAIP1, GIGYF1, DERL2, NTN3, SHISA9, SDF2, LRG1, BROX, AP1G1, OR1L8, LARGE1, GALNT8, NEFM,
CYP2D6, KRTAP1-5, ZNF668, ZNFX1, RAB27A, INPP5F, PPFIA2, PLEKHN1, GATAD2B, LRRC31, ALKBH3, ZIC1, ICAM2, TMEM234, TSLP, RUNX1, OR8I2, DOT1L, KDELR1, DENND6A, AMMECR1L, OR5T3, KRTAP12-2, THAP6, MANEAL,
SMYD3, ESM1, ERCC6, HOXA3, MAEA, GRHL3, AAMDC, ZBTB7A, ELAPOR1, MIF4GD, C3orf38, H2BC14, ALOXE3, ASIC1, KBTBD13, FRG2C, TMCC2, IPCEF1, CALR3, OR8S1, RCC2, S1PR5, GBP2, PLA2G4F, PCDH20,
KRTAP21-3, USH2A, CYP8B1, SPOP, CRYBB1, LGALS9C, TARBP1, OOEP, OR14I1, CHD1, SGSH, ACTR3B, TRH, PDCL, OR51L1, GPR21, PLA2G4B, IFNE, HDX, C1orf141, EFNA3, HBD, DMBX1, ABCC5, NHSL3,
ZNF611, MANF, FYB1, APC, KASH5, PPP1R37, EXD1, PANX2, GAGE12H, DSG4, CETP, GXYLT2, SLC25A24, TOB2, C7orf33, GYG1, AMN, MRGPRX1, PSKH2, HLA-DQB1, VAMP2, ARMC9, GDPD2, HDAC6, SLC25A18,
TNFRSF13B, CHRNB1, RHBDF2, TSC22D1, VSX1, BCL9, CHRNA3, F3, SAP130, SERPINH1, ZNF266, ATF6, FDXACB1, VIPAS39, SPAST, ZNF552, AK3, CD2BP2, TEAD1, OSMR, SSX7
